HSBP1
Homo sapiens, miEAA, NPInter mature

microRNAs (33):
hsa-miR-640, hsa-miR-320c, hsa-miR-30e-3p, hsa-miR-148b-3p, hsa-miR-369-3p, hsa-miR-192-3p, hsa-miR-335-3p, hsa-miR-614, hsa-miR-942-5p, hsa-miR-548u, hsa-miR-493-5p, hsa-miR-934, hsa-miR-374b-3p, hsa-miR-1266-5p, hsa-miR-449a, hsa-miR-449b-3p, hsa-miR-410-3p, hsa-miR-148a-3p, hsa-miR-140-3p, hsa-miR-26a-1-3p, hsa-miR-490-3p, hsa-miR-320d, hsa-miR-320b, hsa-miR-224-3p, hsa-miR-374a-3p,
hsa-miR-320a-3p, hsa-miR-26a-2-3p, hsa-miR-34a-3p, hsa-miR-340-5p, hsa-miR-3157-5p, hsa-miR-382-5p, hsa-miR-34c-3p, hsa-miR-130b-3p
